Organism: Drosophila melanogaster
Source: Alliance of Genome Resources disease annotations
Evidence codes: IEA electronic annotation

Associated genes (1):
- Orc4 (Origin recognition complex subunit 4): implicated, CEA (Orc4<Y162C>) PMID:31818869 | implicated via orthology, IEA based on ORC4 (Hsa)

Disease: Meier-Gorlin syndrome 2
A Meier-Gorlin syndrome that has material basis in homozygous or compound heterozygous mutation in the ORC4 gene on chromosome 2q23.
Identifier: DOID:0080513
Synonyms: MGORS2; ORC4-related condition; ORC4-RELATED DISORDERS
Parent terms: is a autosomal recessive disease; is a Meier-Gorlin syndrome
